Disease: genetic disease (part 7 of 9)
Species: Homo sapiens
Database: Rat Genome Database disease ontology annotations
Description: A disease that has material basis in genetic variations in the human genome.
Identifier: DOID:630
Synonyms: genetic diseases; Genetic Disorder; genetic disorders; Hereditary Disease; Hereditary Diseases; HEREDITARY DISORDER
Parent terms: is a Congenital, Hereditary, and Neonatal Diseases and Abnormalities
Child terms with annotated genes: desquamative interstitial pneumonia (1); monogenic disease (4924); hereditary lymphedema (20); telomere biology disorder (1); progressive familial intrahepatic cholestasis (14); chromosomal disease (394); adrenocorticotropic hormone deficiency (2); familial hypertrophic cardiomyopathy (96); polygenic disease (148); Cenani-Lenz syndactyly syndrome (1); advanced sleep phase syndrome 3 (1); age related macular degeneration 8 (1); frontotemporal dementia and/or amyotrophic lateral sclerosis 3 (1); frontotemporal dementia and/or amyotrophic lateral sclerosis 4 (2); atrial heart septal defect 3 (1); atrial heart septal defect 4 (1); cataract 27 (2); brachydactyly type B1 (1); brachydactyly type E1 (2); brachydactyly type B2 (1); brachydactyly type E2 (1); brachydactyly type A1C (1); brachydactyly type A1D (1); thalassemia (147); primary hypertrophic osteoarthropathy (3); Marfan syndrome (100); Kallmann syndrome (12); inherited metabolic disorder (3021); BOCKENHEIMER SYNDROME (1); Nervous System Heredodegenerative Disorders (1214); Familial Dysalbuminemic Hyperthyroxinemia (1); Hereditary Eye Diseases (639); Aquaporin 1 Deficiency (1); Familial Hemophagocytic Lymphohistiocytoses (9); Familial Mixed Cryoglobulinemia (1); Sacral Agenesis with Vertebral Anomalies (1); Laminopathies (50); Congenital Hepatic Fibrosis (5); Nonimmune Chronic Idiopathic Neutropenia, Adult (2); Hereditary Neoplastic Syndromes (617); Genetic Skin Diseases (737); Familial Cirrhosis (1); Dwarfism (858); Congenital Pain Insensitivity (21)
Further genes annotated only to more specific terms: 3870
Evidence codes: EXP inferred from experiment; IAGP association of genotype and phenotype; ISO sequence orthology

Genes annotated directly, continued:
- NEMF: IAGP from ClinVar; IAGP from ClinVar PMID:25741868
- PPA2: IAGP from ClinVar; IAGP from ClinVar PMID:25741868; IAGP from ClinVar PMID:28492532
- PALLD: IAGP from ClinVar; IAGP from ClinVar PMID:25741868
- ARFGEF2: IAGP from ClinVar; IAGP from ClinVar PMID:25741868; IAGP from ClinVar PMID:28492532
- HSPG2: IAGP from ClinVar; IAGP from ClinVar PMID:25741868; IAGP from ClinVar PMID:26467025; 1 more
- WBP11: IAGP from ClinVar; IAGP from ClinVar PMID:25741868
- CNNM4: IAGP from ClinVar; IAGP from ClinVar PMID:28492532
- B3GALT6 (beta-1,3-galactosyltransferase 6): IAGP from ClinVar; IAGP from ClinVar PMID:25741868; IAGP from ClinVar PMID:28492532
- SLC4A1: IAGP from ClinVar; IAGP from ClinVar PMID:11934690; IAGP from ClinVar PMID:25741868; 1 more
- GNE (glucosamine (UDP-N-acetyl)-2-epimerase/N-acetylmannosamine kinase): IAGP from ClinVar; IAGP from ClinVar PMID:28492532
- SLC6A5: IAGP from ClinVar; IAGP from ClinVar PMID:25741868; IAGP from ClinVar PMID:28492532
- SACS: IAGP from ClinVar; IAGP from ClinVar PMID:18465152; IAGP from ClinVar PMID:23280630; 3 more
- SCN3A: IAGP from ClinVar; IAGP from ClinVar PMID:24157691; IAGP from ClinVar PMID:25741868; 1 more
- CTNS: IAGP from ClinVar; IAGP from ClinVar PMID:10444339; IAGP from ClinVar PMID:10556299; 18 more
- SPRED1: IAGP from ClinVar PMID:19920235
- PHGDH: IAGP from ClinVar; IAGP from ClinVar PMID:22393170; IAGP from ClinVar PMID:25741868; 1 more
- FGF8: IAGP from ClinVar; IAGP from ClinVar PMID:28492532
- CYP4F22: IAGP from ClinVar; IAGP from ClinVar PMID:28492532
- EMC1: IAGP from ClinVar; IAGP from ClinVar PMID:25741868; IAGP from ClinVar PMID:28492532
- SETD1B: IAGP from ClinVar; IAGP from ClinVar PMID:25741868; IAGP from ClinVar PMID:27993330
- SPTBN4: IAGP from ClinVar; IAGP from ClinVar PMID:25741868; IAGP from ClinVar PMID:28492532; 1 more
- CPAP: IAGP from ClinVar; IAGP from ClinVar PMID:25741868; IAGP from ClinVar PMID:28492532
- RHBDF2: IAGP from ClinVar; IAGP from ClinVar PMID:25741868; IAGP from ClinVar PMID:28492532
- WDR35: IAGP from ClinVar; IAGP from ClinVar PMID:25741868; IAGP from ClinVar PMID:28492532
- EXOSC3: IAGP from ClinVar; IAGP from ClinVar PMID:28492532
- ITK: IAGP from ClinVar; IAGP from ClinVar PMID:28492532
- FANCG: IAGP from ClinVar; IAGP from ClinVar PMID:25741868; IAGP from ClinVar PMID:28492532
- CLPP: IAGP from ClinVar; IAGP from ClinVar PMID:28492532
- PTCH1: IAGP from ClinVar PMID:16301862
- CCDC78 (coiled-coil domain containing 78): IAGP from ClinVar; IAGP from ClinVar PMID:25741868; IAGP from ClinVar PMID:26467025; 1 more
- LOXHD1: IAGP from ClinVar; IAGP from ClinVar PMID:24033266; IAGP from ClinVar PMID:25741868; 1 more
- GABRA5: IAGP from ClinVar; IAGP from ClinVar PMID:28518168
- GPHN: IAGP from ClinVar; IAGP from ClinVar PMID:25741868; IAGP from ClinVar PMID:28492532
- CEP78: IAGP from ClinVar; IAGP from ClinVar PMID:28492532
- SLC4A3: IAGP from ClinVar; IAGP from ClinVar PMID:25741868
- ITGA2B: IAGP from ClinVar; IAGP from ClinVar PMID:25741868; IAGP from ClinVar PMID:28492532
- LAMA5: IAGP from ClinVar; IAGP from ClinVar PMID:24130771; IAGP from ClinVar PMID:25741868; 2 more
- EFNB1: IAGP from ClinVar; IAGP from ClinVar PMID:11780069; IAGP from ClinVar PMID:16685650; 2 more
- AUH: IAGP from ClinVar; IAGP from ClinVar PMID:28492532
- KCND2 (potassium voltage-gated channel subfamily D member 2): IAGP from ClinVar; IAGP from ClinVar PMID:19171772; IAGP from ClinVar PMID:28492532
- LONP1: IAGP from ClinVar; IAGP from ClinVar PMID:25741868; IAGP from ClinVar PMID:28492532
- ADAMTS17 (ADAM metallopeptidase with thrombospondin type 1 motif 17): IAGP from ClinVar; IAGP from ClinVar PMID:25741868; IAGP from ClinVar PMID:28492532
- DCC: IAGP from ClinVar; IAGP from ClinVar PMID:28250454; IAGP from ClinVar PMID:39117575
- CENPF: IAGP from ClinVar; IAGP from ClinVar PMID:25741868; IAGP from ClinVar PMID:28492532; 1 more
- ALG8 (ALG8 alpha-1,3-glucosyltransferase): IAGP from ClinVar; IAGP from ClinVar PMID:17576681; IAGP from ClinVar PMID:25741868; 1 more
- SOX17: IAGP from ClinVar; IAGP from ClinVar PMID:25741868; IAGP from ClinVar PMID:28492532
- COX20: IAGP from ClinVar; IAGP from ClinVar PMID:25741868
- IBA57 (iron-sulfur cluster assembly factor IBA57): IAGP from ClinVar; IAGP from ClinVar PMID:25741868; IAGP from ClinVar PMID:28492532
- MMP14: IAGP from ClinVar; IAGP from ClinVar PMID:28492532
- PTF1A: IAGP from ClinVar; IAGP from ClinVar PMID:28492532
- ABL1 (ABL proto-oncogene 1, non-receptor tyrosine kinase): IAGP from ClinVar; IAGP from ClinVar PMID:28492532
- CDON: IAGP from ClinVar; IAGP from ClinVar PMID:25741868; IAGP from ClinVar PMID:28492532
- THPO: IAGP from ClinVar; IAGP from ClinVar PMID:25741868; IAGP from ClinVar PMID:28492532
- GALNT2: IAGP from ClinVar; IAGP from ClinVar PMID:28492532
- SCNN1G (sodium channel epithelial 1 subunit gamma): IAGP from ClinVar; IAGP from ClinVar PMID:25741868; IAGP from ClinVar PMID:28492532
- SEMA3A: IAGP from ClinVar; IAGP from ClinVar PMID:28492532
- COL12A1: IAGP from ClinVar; IAGP from ClinVar PMID:16199547; IAGP from ClinVar PMID:25741868; 2 more
- AGPAT2: IAGP from ClinVar; IAGP from ClinVar PMID:25741868; IAGP from ClinVar PMID:28492532
- STAR: IAGP from ClinVar; IAGP from ClinVar PMID:25741868
- CYBA: IAGP from ClinVar; IAGP from ClinVar PMID:28492532
- GFPT1: IAGP from ClinVar; IAGP from ClinVar PMID:25741868
- FBXO7: IAGP from ClinVar; IAGP from ClinVar PMID:25741868; IAGP from ClinVar PMID:28492532
- EIF4A2: IAGP from ClinVar; IAGP from ClinVar PMID:25741868
- GRM7: IAGP from ClinVar; IAGP from ClinVar PMID:25741868; IAGP from ClinVar PMID:28492532
- MYH9: IAGP from ClinVar; IAGP from ClinVar PMID:24033266; IAGP from ClinVar PMID:25741868; 1 more
- GPSM2: IAGP from ClinVar; IAGP from ClinVar PMID:24033266; IAGP from ClinVar PMID:25741868; 2 more
- MPL: IAGP from ClinVar; IAGP from ClinVar PMID:25741868; IAGP from ClinVar PMID:28492532
- CRX (cone-rod homeobox): IAGP from ClinVar; IAGP from ClinVar PMID:28492532
- SAMD9L: IAGP from ClinVar; IAGP from ClinVar PMID:25741868; IAGP from ClinVar PMID:28492532
- AARS2: IAGP from ClinVar; IAGP from ClinVar PMID:21549344; IAGP from ClinVar PMID:24808023; 2 more
- NDUFA6: IAGP from ClinVar; IAGP from ClinVar PMID:30245030
- FGD1: IAGP from ClinVar; IAGP from ClinVar PMID:11093277; IAGP from ClinVar PMID:14560308; 7 more
- PRKN (parkin RBR E3 ubiquitin protein ligase): IAGP from ClinVar; IAGP from ClinVar PMID:16500134; IAGP from ClinVar PMID:28492532
- SLC6A1: IAGP from ClinVar; IAGP from ClinVar PMID:17576681; IAGP from ClinVar PMID:22495306; 4 more
- HTRA2: IAGP from ClinVar; IAGP from ClinVar PMID:28492532
- LYN: IAGP from ClinVar; IAGP from ClinVar PMID:28492532
- WDR26: IAGP from ClinVar; IAGP from ClinVar PMID:28518168
- BRWD3: IAGP from ClinVar; IAGP from ClinVar PMID:17576681; IAGP from ClinVar PMID:25741868; 1 more
- CASR (calcium sensing receptor): IAGP from ClinVar PMID:11089548
- XDH: IAGP from ClinVar; IAGP from ClinVar PMID:25741868; IAGP from ClinVar PMID:28492532
- ZMYM2: IAGP from ClinVar; IAGP from ClinVar PMID:22495311; IAGP from ClinVar PMID:25741868
- MCPH1: IAGP from ClinVar; IAGP from ClinVar PMID:18414213; IAGP from ClinVar PMID:25741868; 1 more
- RTN2: IAGP from ClinVar; IAGP from ClinVar PMID:25741868; IAGP from ClinVar PMID:28492532
- SI: IAGP from ClinVar; IAGP from ClinVar PMID:16329100; IAGP from ClinVar PMID:25741868; 1 more
- SBF2: IAGP from ClinVar; IAGP from ClinVar PMID:12687498; IAGP from ClinVar PMID:24290377; 3 more
- SOD1: IAGP from ClinVar; IAGP from ClinVar PMID:28492532
- WASHC4: IAGP from ClinVar PMID:25741868
- MTFMT (mitochondrial methionyl-tRNA formyltransferase): IAGP from ClinVar; IAGP from ClinVar PMID:21907147; IAGP from ClinVar PMID:22499348; 2 more
- CARMIL2: IAGP from ClinVar; IAGP from ClinVar PMID:28492532
- AR: IAGP from ClinVar; IAGP from ClinVar PMID:10359561; IAGP from ClinVar PMID:1775137; 2 more
- DYNC2I1: IAGP from ClinVar; IAGP from ClinVar PMID:28492532
- CYLD: IAGP from ClinVar; IAGP from ClinVar PMID:25741868
- DLL1: IAGP from ClinVar; IAGP from ClinVar PMID:25741868; IAGP from ClinVar PMID:28492532
- NDUFB11: IAGP from ClinVar; IAGP from ClinVar PMID:28492532
- VSX2: IAGP from ClinVar; IAGP from ClinVar PMID:28492532
- BBS2: IAGP from ClinVar; IAGP from ClinVar PMID:11567139; IAGP from ClinVar PMID:28492532
- TNNT3: IAGP from ClinVar; IAGP from ClinVar PMID:16199547; IAGP from ClinVar PMID:28492532
- TPK1: IAGP from ClinVar; IAGP from ClinVar PMID:22152682; IAGP from ClinVar PMID:25741868; 1 more
- TRAIP: IAGP from ClinVar; IAGP from ClinVar PMID:28492532
- DIAPH1 (diaphanous related formin 1): IAGP from ClinVar; IAGP from ClinVar PMID:24033266; IAGP from ClinVar PMID:25741868; 1 more
- DHTKD1: IAGP from ClinVar; IAGP from ClinVar PMID:17576681; IAGP from ClinVar PMID:23141293; 4 more
- COMP: IAGP from ClinVar; IAGP from ClinVar PMID:15756302; IAGP from ClinVar PMID:25741868; 1 more
- EXOSC9: IAGP from ClinVar; IAGP from ClinVar PMID:25741868; IAGP from ClinVar PMID:28492532
- GATA3: IAGP from ClinVar; IAGP from ClinVar PMID:25741868; IAGP from ClinVar PMID:28492532
- PIGL: IAGP from ClinVar; IAGP from ClinVar PMID:25741868; IAGP from ClinVar PMID:28492532
- PIGV: IAGP from ClinVar; IAGP from ClinVar PMID:21739589; IAGP from ClinVar PMID:25741868; 1 more
- DDHD2: IAGP from ClinVar; IAGP from ClinVar PMID:28492532
- POLR3B: IAGP from ClinVar; IAGP from ClinVar PMID:25339210; IAGP from ClinVar PMID:25741868; 1 more
- UROD: IAGP from ClinVar; IAGP from ClinVar PMID:1634232; IAGP from ClinVar PMID:28492532
- SERPINB7: IAGP from ClinVar; IAGP from ClinVar PMID:28492532
- FOXA2: IAGP from ClinVar; IAGP from ClinVar PMID:28492532
- SLC11A2: IAGP from ClinVar; IAGP from ClinVar PMID:28492532
- SLC2A2: IAGP from ClinVar; IAGP from ClinVar PMID:25741868; IAGP from ClinVar PMID:28492532
- KIF7: IAGP from ClinVar; IAGP from ClinVar PMID:16199547; IAGP from ClinVar PMID:25131622; 2 more
- GCDH: IAGP from ClinVar; IAGP from ClinVar PMID:25741868; IAGP from ClinVar PMID:28492532
- FXN: IAGP from ClinVar; IAGP from ClinVar PMID:15936968; IAGP from ClinVar PMID:26467025
- BCOR: IAGP from ClinVar; IAGP from ClinVar PMID:25741868; IAGP from ClinVar PMID:28492532
- PRKCG: IAGP from ClinVar; IAGP from ClinVar PMID:26467025
- DIP2C: IAGP from ClinVar; IAGP from ClinVar PMID:25741868; IAGP from ClinVar PMID:28492532
- SLC39A8: IAGP from ClinVar; IAGP from ClinVar PMID:17576681; IAGP from ClinVar PMID:28492532
- GRXCR1: IAGP from ClinVar; IAGP from ClinVar PMID:24033266; IAGP from ClinVar PMID:28492532
- PLOD3: IAGP from ClinVar; IAGP from ClinVar PMID:17576681; IAGP from ClinVar PMID:28492532
- ROBO2: IAGP from ClinVar; IAGP from ClinVar PMID:25741868; IAGP from ClinVar PMID:28492532
- PKD2: IAGP from ClinVar; IAGP from ClinVar PMID:10835625; IAGP from ClinVar PMID:17582161; 5 more
- CKAP2L: IAGP from ClinVar; IAGP from ClinVar PMID:25741868; IAGP from ClinVar PMID:28492532
- RAG2: IAGP from ClinVar; IAGP from ClinVar PMID:28492532
- KCNQ5: IAGP from ClinVar; IAGP from ClinVar PMID:25741868; IAGP from ClinVar PMID:28492532; 1 more
- GP1BA: IAGP from ClinVar; IAGP from ClinVar PMID:15319289; IAGP from ClinVar PMID:25741868; 2 more
- FAN1: IAGP from ClinVar; IAGP from ClinVar PMID:25741868; IAGP from ClinVar PMID:36413997
- IQCB1 (IQ motif containing B1): IAGP from ClinVar; IAGP from ClinVar PMID:25741868
- VLDLR: IAGP from ClinVar; IAGP from ClinVar PMID:25741868; IAGP from ClinVar PMID:28492532
- POC1A: IAGP from ClinVar; IAGP from ClinVar PMID:25741868
- NAA15: IAGP from ClinVar; IAGP from ClinVar PMID:25741868; IAGP from ClinVar PMID:28492532; 1 more
- HSPA9: IAGP from ClinVar; IAGP from ClinVar PMID:25741868
- RERE: IAGP from ClinVar; IAGP from ClinVar PMID:25741868; IAGP from ClinVar PMID:28492532
- TNFRSF13B: IAGP from ClinVar; IAGP from ClinVar PMID:16007086; IAGP from ClinVar PMID:22697072; 1 more
- F12: IAGP from ClinVar; IAGP from ClinVar PMID:25741868; IAGP from ClinVar PMID:28492532
- SUCLG1: IAGP from ClinVar; IAGP from ClinVar PMID:20453710; IAGP from ClinVar PMID:25741868; 1 more
- RIPK1: IAGP from ClinVar; IAGP from ClinVar PMID:28492532; IAGP from ClinVar PMID:31827280
- WDR1: IAGP from ClinVar; IAGP from ClinVar PMID:28492532
- ANOS1: IAGP from ClinVar; IAGP from ClinVar PMID:25741868; IAGP from ClinVar PMID:28492532
- TGM6: IAGP from ClinVar; IAGP from ClinVar PMID:25741868; IAGP from ClinVar PMID:26467025; 1 more
- CCDC88C: IAGP from ClinVar; IAGP from ClinVar PMID:18414213; IAGP from ClinVar PMID:25062847; 5 more
- LMX1B: IAGP from ClinVar; IAGP from ClinVar PMID:19194568; IAGP from ClinVar PMID:25741868; 2 more
- MATR3: IAGP from ClinVar; IAGP from ClinVar PMID:25741868; IAGP from ClinVar PMID:28492532
- POU3F4: IAGP from ClinVar; IAGP from ClinVar PMID:35982127
- NHLRC2: IAGP from ClinVar; IAGP from ClinVar PMID:25741868
- NARS2: IAGP from ClinVar; IAGP from ClinVar PMID:25741868; IAGP from ClinVar PMID:28492532
- ASXL1: IAGP from ClinVar; IAGP from ClinVar PMID:16412590; IAGP from ClinVar PMID:20880116; 3 more
- FBLN5: IAGP from ClinVar; IAGP from ClinVar PMID:24033266; IAGP from ClinVar PMID:25741868; 1 more
- SIN3A: IAGP from ClinVar; IAGP from ClinVar PMID:25741868; IAGP from ClinVar PMID:28492532
- CHD4: IAGP from ClinVar; IAGP from ClinVar PMID:17576681; IAGP from ClinVar PMID:25741868; 1 more
- PFKM: IAGP from ClinVar; IAGP from ClinVar PMID:25741868; IAGP from ClinVar PMID:28492532
- KRT12: IAGP from ClinVar; IAGP from ClinVar PMID:28492532
- MCEE: IAGP from ClinVar; IAGP from ClinVar PMID:25741868; IAGP from ClinVar PMID:28492532
- SIM1: IAGP from ClinVar; IAGP from ClinVar PMID:28492532
- DLX5: IAGP from ClinVar; IAGP from ClinVar PMID:28492532
- TUBB2B: IAGP from ClinVar; IAGP from ClinVar PMID:22591407; IAGP from ClinVar PMID:23424103
- NDUFAF2: IAGP from ClinVar; IAGP from ClinVar PMID:16200211; IAGP from ClinVar PMID:28492532
- XPC: IAGP from ClinVar; IAGP from ClinVar PMID:25741868
- KITLG: IAGP from ClinVar; IAGP from ClinVar PMID:28492532
- IL2RG: IAGP from ClinVar; IAGP from ClinVar PMID:10794431; IAGP from ClinVar PMID:25741868; 1 more
- ATP5F1A: IAGP from ClinVar; IAGP from ClinVar PMID:23599390; IAGP from ClinVar PMID:25741868; 1 more
- DPYD: IAGP from ClinVar; IAGP from ClinVar PMID:10071185; IAGP from ClinVar PMID:10803677; 5 more
- CHAMP1: IAGP from ClinVar; IAGP from ClinVar PMID:23020937; IAGP from ClinVar PMID:27148580
- SLC7A9: IAGP from ClinVar; IAGP from ClinVar PMID:10471498
- SIL1: IAGP from ClinVar; IAGP from ClinVar PMID:25741868; IAGP from ClinVar PMID:26467025; 1 more
- KCNT1: IAGP from ClinVar; IAGP from ClinVar PMID:17576681; IAGP from ClinVar PMID:18414213; 6 more
- P3H1: IAGP from ClinVar; IAGP from ClinVar PMID:25741868; IAGP from ClinVar PMID:28492532
- LTBP2: IAGP from ClinVar; IAGP from ClinVar PMID:25741868; IAGP from ClinVar PMID:28492532
- FIG4: IAGP from ClinVar; IAGP from ClinVar PMID:16199547; IAGP from ClinVar PMID:17576681; 7 more
- TBX6: IAGP from ClinVar; IAGP from ClinVar PMID:28054739; IAGP from ClinVar PMID:28492532
- SIX1: IAGP from ClinVar; IAGP from ClinVar PMID:12843324; IAGP from ClinVar PMID:25741868; 1 more
- AFF4: IAGP from ClinVar; IAGP from ClinVar PMID:25730767; IAGP from ClinVar PMID:28492532
- CLCN4: IAGP from ClinVar; IAGP from ClinVar PMID:19377476; IAGP from ClinVar PMID:25741868; 3 more
- SUOX (sulfite oxidase): IAGP from ClinVar; IAGP from ClinVar PMID:12112661; IAGP from ClinVar PMID:25741868; 1 more
- COL6A1: IAGP from ClinVar; IAGP from ClinVar PMID:15689448; IAGP from ClinVar PMID:25741868; 1 more
- SETD2: IAGP from ClinVar; IAGP from ClinVar PMID:22495309; IAGP from ClinVar PMID:25741868; 1 more
- TOE1: IAGP from ClinVar; IAGP from ClinVar PMID:28492532
- GJA5 (gap junction protein alpha 5): IAGP from ClinVar; IAGP from ClinVar PMID:28492532
- IFT122: IAGP from ClinVar; IAGP from ClinVar PMID:25741868; IAGP from ClinVar PMID:28492532
- GSS: IAGP from ClinVar; IAGP from ClinVar PMID:25741868; IAGP from ClinVar PMID:28492532
- MIB1: IAGP from ClinVar; IAGP from ClinVar PMID:25741868; IAGP from ClinVar PMID:28492532
- DUOX2: IAGP from ClinVar; IAGP from ClinVar PMID:17576681; IAGP from ClinVar PMID:19789206; 3 more
- DLX3: IAGP from ClinVar; IAGP from ClinVar PMID:17950683; IAGP from ClinVar PMID:28492532
- CYP27B1: IAGP from ClinVar; IAGP from ClinVar PMID:20926527; IAGP from ClinVar PMID:25363760; 1 more
- RP1L1: IAGP from ClinVar; IAGP from ClinVar PMID:25741868; IAGP from ClinVar PMID:28492532
- ARHGAP31: IAGP from ClinVar; IAGP from ClinVar PMID:25741868; IAGP from ClinVar PMID:28492532
- AMH: IAGP from ClinVar; IAGP from ClinVar PMID:28492532
- SNAP29: IAGP from ClinVar; IAGP from ClinVar PMID:25741868; IAGP from ClinVar PMID:28492532
- INF2: IAGP from ClinVar; IAGP from ClinVar PMID:22187985; IAGP from ClinVar PMID:25407002; 2 more
- SPAST: IAGP from ClinVar; IAGP from ClinVar PMID:12202986; IAGP from ClinVar PMID:14732620; 3 more
- TRPM3: IAGP from ClinVar; IAGP from ClinVar PMID:25741868
- TUBB2A: IAGP from ClinVar; IAGP from ClinVar PMID:28492532
- LIG4: IAGP from ClinVar; IAGP from ClinVar PMID:11779494; IAGP from ClinVar PMID:25741868; 2 more
- EDNRB: IAGP from ClinVar; IAGP from ClinVar PMID:28492532
- ANO10: IAGP from ClinVar; IAGP from ClinVar PMID:25741868; IAGP from ClinVar PMID:26467025
- RAB23 (RAB23, member RAS oncogene family): IAGP from ClinVar; IAGP from ClinVar PMID:27872624
- DOCK7: IAGP from ClinVar; IAGP from ClinVar PMID:17576681; IAGP from ClinVar PMID:25741868; 1 more
- EPM2A: IAGP from ClinVar; IAGP from ClinVar PMID:22618127; IAGP from ClinVar PMID:25741868; 2 more
- SLC37A4: IAGP from ClinVar; IAGP from ClinVar PMID:25741868; IAGP from ClinVar PMID:28492532
- CD40: IAGP from ClinVar; IAGP from ClinVar PMID:28492532
- DNAJC19: IAGP from ClinVar; IAGP from ClinVar PMID:28492532
- DTNBP1: IAGP from ClinVar; IAGP from ClinVar PMID:28492532
- GDI1: IAGP from ClinVar; IAGP from ClinVar PMID:25741868
- PNP: IAGP from ClinVar; IAGP from ClinVar PMID:28492532
- TRIM37: IAGP from ClinVar; IAGP from ClinVar PMID:28492532
- PLCE1: IAGP from ClinVar; IAGP from ClinVar PMID:25741868; IAGP from ClinVar PMID:28492532
- SERPINF1: IAGP from ClinVar; IAGP from ClinVar PMID:28492532
- PRDM13 (PR/SET domain 13): IAGP from ClinVar; IAGP from ClinVar PMID:28492532
- ALPK1: IAGP from ClinVar; IAGP from ClinVar PMID:28492532
- MOCS2: IAGP from ClinVar; IAGP from ClinVar PMID:25741868
- SLC5A2: IAGP from ClinVar; IAGP from ClinVar PMID:21165652; IAGP from ClinVar PMID:25741868
- ZNF711: IAGP from ClinVar; IAGP from ClinVar PMID:25741868
- PSMB8: IAGP from ClinVar; IAGP from ClinVar PMID:25741868; IAGP from ClinVar PMID:28492532
- RNASEH2C: IAGP from ClinVar; IAGP from ClinVar PMID:17576681; IAGP from ClinVar PMID:28492532
- GPI: IAGP from ClinVar; IAGP from ClinVar PMID:25741868; IAGP from ClinVar PMID:28492532
- RAB3GAP2: IAGP from ClinVar; IAGP from ClinVar PMID:25741868; IAGP from ClinVar PMID:28492532
- COL4A4: IAGP from ClinVar; IAGP from ClinVar PMID:11970952; IAGP from ClinVar PMID:12028435; 7 more
- PIP5K1C: IAGP from ClinVar; IAGP from ClinVar PMID:25741868
- COL4A5: IAGP from ClinVar; IAGP from ClinVar PMID:10561141; IAGP from ClinVar PMID:11223851; 6 more
- YARS2: IAGP from ClinVar; IAGP from ClinVar PMID:20598274; IAGP from ClinVar PMID:25741868; 1 more
- MEGF8: IAGP from ClinVar; IAGP from ClinVar PMID:25741868; IAGP from ClinVar PMID:28492532
- RFXANK: IAGP from ClinVar; IAGP from ClinVar PMID:10803838
- AMPD1 (adenosine monophosphate deaminase 1): IAGP from ClinVar; IAGP from ClinVar PMID:25741868; IAGP from ClinVar PMID:28492532
- HPGD: IAGP from ClinVar; IAGP from ClinVar PMID:28492532
- WDR4: IAGP from ClinVar; IAGP from ClinVar PMID:25741868; IAGP from ClinVar PMID:28492532
- STT3A: IAGP from ClinVar; IAGP from ClinVar PMID:23842455; IAGP from ClinVar PMID:28492532
- DHX30 (DExH-box helicase 30): IAGP from ClinVar; IAGP from ClinVar PMID:25741868; IAGP from ClinVar PMID:29100085
- MVK: IAGP from ClinVar; IAGP from ClinVar PMID:10369261; IAGP from ClinVar PMID:25741868; 1 more
- AP5Z1 (adaptor related protein complex 5 subunit zeta 1): IAGP from ClinVar; IAGP from ClinVar PMID:16199547; IAGP from ClinVar PMID:25741868; 1 more
- PTPRC: IAGP from ClinVar; IAGP from ClinVar PMID:25741868; IAGP from ClinVar PMID:28492532
- KLF7: IAGP from ClinVar; IAGP from ClinVar PMID:17434132; IAGP from ClinVar PMID:35982159
- AGRN: IAGP from ClinVar; IAGP from ClinVar PMID:25741868; IAGP from ClinVar PMID:28492532
- AP2S1: IAGP from ClinVar; IAGP from ClinVar PMID:25741868
- TG: IAGP from ClinVar; IAGP from ClinVar PMID:25741868; IAGP from ClinVar PMID:28492532; 1 more
- TRPV3: IAGP from ClinVar; IAGP from ClinVar PMID:25741868; IAGP from ClinVar PMID:28492532
- MFF: IAGP from ClinVar; IAGP from ClinVar PMID:25741868; IAGP from ClinVar PMID:28492532
- CUL4B: IAGP from ClinVar; IAGP from ClinVar PMID:10978355; IAGP from ClinVar PMID:21554755; 2 more
- CPLANE1: IAGP from ClinVar; IAGP from ClinVar PMID:16199547; IAGP from ClinVar PMID:21679365; 4 more
- LCA5: IAGP from ClinVar; IAGP from ClinVar PMID:17546029; IAGP from ClinVar PMID:28492532
- ISCU: IAGP from ClinVar; IAGP from ClinVar PMID:28492532
- ABCB7: IAGP from ClinVar; IAGP from ClinVar PMID:28492532
- NDUFAF6: IAGP from ClinVar; IAGP from ClinVar PMID:25741868; IAGP from ClinVar PMID:28492532
- HTRA1 (HtrA serine peptidase 1): IAGP from ClinVar; IAGP from ClinVar PMID:25741868; IAGP from ClinVar PMID:28492532
- MASP1: IAGP from ClinVar; IAGP from ClinVar PMID:25741868; IAGP from ClinVar PMID:28492532; 1 more
- MLPH: IAGP from ClinVar; IAGP from ClinVar PMID:28492532
- TRRAP: IAGP from ClinVar; IAGP from ClinVar PMID:25741868; IAGP from ClinVar PMID:28492532
- CLCNKB (chloride voltage-gated channel Kb): IAGP from ClinVar; IAGP from ClinVar PMID:25741868; IAGP from ClinVar PMID:28492532
- ACE: IAGP from ClinVar; IAGP from ClinVar PMID:25741868; IAGP from ClinVar PMID:28492532
- COL8A2: IAGP from ClinVar; IAGP from ClinVar PMID:28492532
- ATP6V1B1: IAGP from ClinVar; IAGP from ClinVar PMID:24033266; IAGP from ClinVar PMID:25741868; 1 more
- BEST1: IAGP from ClinVar; IAGP from ClinVar PMID:28492532
- C1QBP (complement C1q binding protein): IAGP from ClinVar; IAGP from ClinVar PMID:28492532
- NPR2: IAGP from ClinVar; IAGP from ClinVar PMID:15146390; IAGP from ClinVar PMID:24001744; 1 more
- LMBRD1: IAGP from ClinVar; IAGP from ClinVar PMID:28492532
- ERLIN2: IAGP from ClinVar; IAGP from ClinVar PMID:28492532
- RARS2: IAGP from ClinVar; IAGP from ClinVar PMID:10447505; IAGP from ClinVar PMID:22569581; 1 more
- RBP3: IAGP from ClinVar; IAGP from ClinVar PMID:28492532
- WDR73: IAGP from ClinVar; IAGP from ClinVar PMID:17576681; IAGP from ClinVar PMID:25466283; 1 more
- AP1S2: IAGP from ClinVar; IAGP from ClinVar PMID:28492532
- TBCK: IAGP from ClinVar; IAGP from ClinVar PMID:16199547; IAGP from ClinVar PMID:25741868; 1 more
- CLPB: IAGP from ClinVar; IAGP from ClinVar PMID:16199547; IAGP from ClinVar PMID:25597510; 2 more
- PHF6: IAGP from ClinVar; IAGP from ClinVar PMID:12415272; IAGP from ClinVar PMID:25741868; 1 more
- KCNH1: IAGP from ClinVar; IAGP from ClinVar PMID:25741868; IAGP from ClinVar PMID:27516594; 1 more
- SBDS: IAGP from ClinVar; IAGP from ClinVar PMID:12496757; IAGP from ClinVar PMID:24033266; 1 more
- CACNA1E: IAGP from ClinVar; IAGP from ClinVar PMID:17660294; IAGP from ClinVar PMID:25741868; 3 more
- RIGI: IAGP from ClinVar; IAGP from ClinVar PMID:28492532
- CACNA2D4: IAGP from ClinVar; IAGP from ClinVar PMID:28492532
- GALNS: IAGP from ClinVar; IAGP from ClinVar PMID:15235041; IAGP from ClinVar PMID:24726177
- PCDH15 (protocadherin related 15): IAGP from ClinVar; IAGP from ClinVar PMID:24033266; IAGP from ClinVar PMID:25741868; 1 more
- NPR3: IAGP from ClinVar; IAGP from ClinVar PMID:28492532
- KMT5B: IAGP from ClinVar; IAGP from ClinVar PMID:25741868
- KRT6C (keratin 6C): IAGP from ClinVar; IAGP from ClinVar PMID:28492532
- ZIC2: IAGP from ClinVar; IAGP from ClinVar PMID:15221788; IAGP from ClinVar PMID:25741868; 3 more
- NSUN3: IAGP from ClinVar; IAGP from ClinVar PMID:28492532
- KCNA1: IAGP from ClinVar; IAGP from ClinVar PMID:23349320; IAGP from ClinVar PMID:25741868; 2 more
- MME: IAGP from ClinVar; IAGP from ClinVar PMID:25741868; IAGP from ClinVar PMID:28492532
- RHOBTB2: IAGP from ClinVar; IAGP from ClinVar PMID:25741868; IAGP from ClinVar PMID:28492532
- DNMT1: IAGP from ClinVar; IAGP from ClinVar PMID:17576681; IAGP from ClinVar PMID:21532572; 3 more
- FAT4 (FAT atypical cadherin 4): IAGP from ClinVar; IAGP from ClinVar PMID:25741868; IAGP from ClinVar PMID:28492532
- THRA: IAGP from ClinVar; IAGP from ClinVar PMID:22168587; IAGP from ClinVar PMID:24969835; 2 more
- DNM1L: IAGP from ClinVar; IAGP from ClinVar PMID:20696759; IAGP from ClinVar PMID:25741868; 1 more
- TOR1A: IAGP from ClinVar; IAGP from ClinVar PMID:25741868; IAGP from ClinVar PMID:28492532
- MORC2: IAGP from ClinVar; IAGP from ClinVar PMID:17576681; IAGP from ClinVar PMID:25741868; 3 more
- MTHFR: IAGP from ClinVar; IAGP from ClinVar PMID:25741868; IAGP from ClinVar PMID:28492532
- CREBBP: IAGP from ClinVar; IAGP from ClinVar PMID:11023789; IAGP from ClinVar PMID:12114483; 14 more
- DEPDC5: IAGP from ClinVar; IAGP from ClinVar PMID:16199547; IAGP from ClinVar PMID:17576681; 7 more
- IKBKB: IAGP from ClinVar; IAGP from ClinVar PMID:25741868; IAGP from ClinVar PMID:28492532
- MACF1: IAGP from ClinVar; IAGP from ClinVar PMID:25741868; IAGP from ClinVar PMID:28492532
- ACAT1: IAGP from ClinVar; IAGP from ClinVar PMID:28492532
- NFIX: IAGP from ClinVar; IAGP from ClinVar PMID:20673863; IAGP from ClinVar PMID:25741868; 2 more
